Organism: Homo sapiens
Source: ChEA3 tissue library, lung
Content: genes co-expressed with the factor in samples of this tissue

Co-expressed genes (300):
NOC2L NDOR1 CCAR2 VARS1 TELO2 ANAPC2 ENTR1 PRRC2A MAN1B1 QSOX2 SMG5 MTA1 SMPD4 HGS NSUN2 DCAF15 CEP131 NUP188 TACC3 NELFB THOP1 DUS1L MAP2K7 GCN1 U2AF2
ARFGAP1 CLASRP SNRNP200 CAD PPFIA3 PTBP1 CPSF1 RABL6 KLHL17 RAD54L TUBB4B ZNF282 TEPSIN IPO4 SART1 RHOT2 TRMT61A PDCD11 SUPT16H TCOF1 CDC20 RNF40 FANCA DDX54 EDC4
POLD1 CEP164 CLUH CHTF18 HDGF UBE2O XRCC3 DNMT1 ALYREF FTSJ3 TIMM44 TRAP1 GRIN1 REXO4 IQGAP3 KIFC1 SRRT TOP3B TONSL INCENP UHRF1 ATAD3A MYBBP1A ZC3H18 LLNLR-304A6.2
PCNX3 RAVER1 RAI1 ELAC2 HNRNPAB ZMYND19 DDX11 ZNF512B LMNB2 GTF3C4 SPOUT1 CACTIN DHX38 DYNC2I2 CEP85 RECQL4 RRS1 CLK2 KIF2C WDR5 SF3A2 RANGAP1 FAAP100 SPINDOC DVL1
CAPN15 SAFB SCRIB NSMF TRIM28 PXN FOXRED2 DROSHA DNAJC11 E4F1 PELP1 KCNQ5 MCM7 DHX30 PES1 SAPCD2 CCT3 YBX2 RP11-22B23.1 MCIDAS ODF2 FANCG PAICS PPP1R16A RHPN1
TMEM259 ENO1 FBRSL1 KLF16 RPS6KA4 HNRNPD TARBP2 RCC2 DHX16 WDR90 PABPN1 DHX33 NUCLEOLIN HSF1 HNRNPM ZNF598 INTS11 PRKRIP1 SMARCC1 LRSAM1 ADAM15 TAF1C PWP2 TRAF7 PLCB3
NOP9 CIZ1 CDCA5 PTGES2 CHERP HIRA ACIN1 BUB1 EPHA2 HPDL TNPO2 UBQLN4 CCDC137 UBAP2L GANAB PIDD1 INTS1 ZFP41 NCAPD3 BUB1B SMARCD1 NCAPH RPTOR CDCA8 SF1
TEDC2 NPLOC4 FBXO41 CPSF4 PRMT5 H2AX IMPDH2 DDX31 NOP2 POLR1A TAF15 FBF1 RACGAP1 CTU2 PRCC CSNK1D SACK1D PLK1 ERCC2 RAC3 MTA2 REXO1 SREBF1 HNRNPL CDK11B
MED22 MCM4 VAV2 RNF31 CBX8 NACC1 FASN EIF5A UBE2S KIF18B POLR1B TRAPPC14 ATAD3B ATG4B FZR1 AARS2 TPX2 PPAT ZNF768 PTPA PRMT1 DHX15 CKB PIP5K1A NOP14
SMC1B ILF3 PKMYT1 EZH2 PRPF19 PPAN LSM14B KLHDC4 PRR22 TRMU UPF1 KDM5C NCDN PLEKHN1 HCFC1 PLEKHG4 DVL2 ABCF1 SBF1 POMT1 NCAPD2 MEN1 FBXL19 PKM MUS81
CDC45 NCAPG2 PIK3R2 ZNF142 SYMPK ARHGAP39 EIF4G1 MMP17 MICALL2 CENPO SLC16A3 GPS1 CHD4 NOLC1 AFG3L2 WDR4 TROAP TEX22 TIMELESS ZNF740 GGA3 ZNF653 SMAD3 EXOSC2 SPAG5
CDC25A RAD23B USP5 RRP1B DHRS2 SURF6 AFG3L1P SGTA TWNK TICRR MAST2 RRP1 BYSL SSRP1 SART3 PLEC CHAF1A CTPS1 ESPL1 RUMY3 TEDC1 CNOT3 SRSF1 PRRC2B NUP205

Transcription factor: SNAPC4 (small nuclear RNA activating complex polypeptide 4)
